Organism: Schizosaccharomyces pombe
Source: Gene Ontology annotations
Aspect: molecular function
Evidence codes: IBA biological aspect of ancestor; IDA direct assay; IEA electronic annotation; IMP mutant phenotype

Genes annotated directly (1):
- mae2: enables, IDA PMID:10187772; IMP PMID:11453251; IMP PMID:9809416; IBA; 1 more

GO term: malate dehydrogenase (decarboxylating) (NAD+) activity
Catalysis of the reaction: (S)-malate + NAD+ = pyruvate + CO2 + NADH.
Identifier: GO:0004471
Synonyms: malate dehydrogenase (oxaloacetate-decarboxylating) activity
Parent terms: is a malic enzyme activity; is a oxidoreductase activity, acting on the CH-OH group of donors, NAD or NADP as acceptor
